# Flocculus, molecular layer

Organism: Mus musculus
Source: Enrichr library Allen Brain Atlas
Set type: genes expressed above or below the brain average in a brain structure
Resource: http://www.brain-map.org/

Up-regulated or higher (301):
A2m, A4gnt, Aadacl4, Abca8b, Ablim1, Ackr5, Acmsd, Acy3, Adamts12, Adck2, Adgrf2, Agmo, Agpat2, Akt2, Alkbh4, Als2, Ambn, Ankk1, Apaf1, Appl2, Arap1, Arfip1, Arhgap33, Arhgap5, Arhgef12,
Arl11, Arl6ip4, Asb11, Asb2, Astn2, Atn1, Atp2a3, Banf2, Bdkrb1, Boc, Bpifa2, Btg1, C10ORF82, C19ORF43, C1ORF21, C6ORF136, C6ORF165, C9ORF131, Ca7, CALML5, Capn13, Card6, Casq2, Catsper1, Cbln1,
Cbln3, Ccdc28b, Ccdc83, CCL3L3, Ccr6, Cd226, Cd28, Cd79a, Cdc37, Cdc42ep4, Cdh15, Cep295nl, Cep76, Cercam, Chd7, Chdh, Chn2, Chst14, Cldn1, Cnksr3, Col4a6, Corin, Crip3, Cxcr5, Cyp20a1,
CYP4F12, Ddx31, Dennd10, Dgkk, Dmc1, Dnajb13, Dnase1l3, Dntt, Dock5, Dok2, Dsc3, Etv4, Exph5, Fam107a, Fam107b, Fam117a, Fam98a, Fancg, Farp1, Fbxl9, Fgf6, Fosl1, Foxa2, Fsd2, Gabra6,
Gata4, Gbp2, Gdf10, Ggn, Gja5, Gldn, Gng13, Golga1, Gpr132, Gpr142, Gpr33, Gprc5c, Grid2, Grin2c, Grxcr2, Gsx2, Hand1, Hbegf, Hoxc5, Iapp, Icos, Il16, Il2rb, Inpp5b, Isx,
Itgb2, Itpripl2, Kcnk10, Kctd18, KIAA0247, KIAA2026, Klk4, Klrb1, Krt6b, Lgi4, Lgr5, Lhx1, Limd1, Lmx1b, LOC100507656, LOC81691, Lpp, Lpxn, Lrrc26, Lrrc32, Marchf4, Max, Mc1r, Med12, Mesp2,
Mex3a, Mmp24, MORC2, Mpp7, Mpped2, Mms19, Ms4a13, Ms4a3, Mtus1, Muc6, Naga, Nars2, Nckap5, Ndp, Neurod1, Nfe2, Ngfr, Nipal4, Nrm, Nrtn, Nt5c2, Odf2, Olr1, Or1n2, Or51b6,
Oxgr1, P2ry13, Pag1, Pask, Patl1, Pax6, Pbx2, Pcbd2, Pcgf1, Pcp2, Pelp1, Pex10, Pfkfb1, Pggt1b, Phldb1, Phldb2, Pik3c2a, Pik3r3, Pipox, Pla2g2d, Pla2g2f, Pla2g4d, Plag1, Plscr4, Podnl1,
Pold4, Pomc, Pou3f4, Pou5f1, Prdm16, Prokr1, Psd2, Ptprb, Pycr1, Pygm, Radil, Rasal3, Rasgrp4, Rdh12, Rgs3, Rnf183, Rnf43, Rps6ka1, Rtel1, Rtl4, Saxo2, Scn10a, Scnn1a, Serpinb9, Sh2d4b,
Sh3bp1, Ski, Slc12a7, Slc1a6, Slc22a4, Slc24a5, Slc25a16, Slc25a19, Slc25a30, SLCO1A2, Smc1b, Smc6, Smpdl3b, Snai3, Snrk, Snx24, Sostdc1, Sox6, Sox9, Spata13, Spatc1, Sprr3, Ssh2, St8sia2, Stag1,
Stap2, Stk17b, Stk32b, Strc, Svep1, Syne1, Synrg, Syvn1, Taar5, Tas1r2, TAS2R14, Tas2r146-ps1, TAS2R40, Tbpl2, Tbx10, Tbx3, Tek, Tex13a, Tgif2, Timp4, Tll1, Tmc3, Tmc5, Tmem100, Tmem154,
Tmem177, Tmem225, Tmem234, Tmem91, Tor3a, Lcp1, Trarg1, Tspan9, Tube1, Ube2l6, Vasn, Vwa5b1, Wdsub1, Wfdc1, Wipf1, Xcr1, Xkr8, Zfp36l1, Zfp488, Zfp82, Zfp865, Zhx3, Zic1, Zic2, ZNF717,
Znhit6

Down-regulated or lower (300):
Stx16, Rasgrf2, Phb2, Pafah1b1, Ntpcr, Rnpep, Wdr1, Ankrd10, Arfgap2, Nsfl1c, Znrf4, Rbsn, Dhx9, Evl, Fbxw2, Rpl37a, Ptpn5, Wdr77, Fbxo25, Pde6d, Lrrc7, Uchl3, Lta4h, Rab2a, Fam50a,
Slc1a4, Stx12, Mapt, Amph, Pank4, Glyr1, Cab39, Ylpm1, Sub1, Cacna1b, Phf12, Mgrn1, Scamp5, Esd, Anapc7, Pip4p1, Nup205, Wac, Col6a2, Shoc2, Sec61a2, Cstf2, Zmym2, Hip1r, Dbndd2,
Htt, Slc4a3, Agpat4, Tgds, P4hb, Chn1, Clspn, Fubp3, Mid2, Rnd2, Rps16, Rps11, Zfyve16, Tmem127, Fstl5, Slc25a12, Cpsf2, Bank1, Clasp2, Thap4, Pld3, Slc35b4, Fbxl2, Lin7b, Sez6l2,
L3mbtl1, Ica1l, Ralgds, Ate1, Prmt1, Pink1, Elavl2, ZNF773, Tsr2, Man1b1, Pja2, Begain, Jun, Actr10, Grid1, Tmem179, Csde1, Stau2, Lmod3, Jam3, Sart3, Fcna, Cops6, Mboat7, Cd200,
Srp72, Fam3c, Arl6ip5, Rps23, Nol6, Tro, St8sia3, Pdpk1, C12ORF50, Kidins220, Olfm2, Atp8a1, Birc6, Psd, Copg2, Tmem41b, Creld2, Trappc4, Tcerg1l, Anapc2, Ube2o, Cdca8, Ttc7, Cnpy3, Rprd1a,
Arl10, Denr, Rab3c, Sumo1, Apbb1, Leprotl1, Nudt11, Eif3d, Oprl1, FAM127C, Alg5, Smu1, Srek1, Vgf, Amigo1, Cct6a, Rps8, Lbx1, C17ORF80, Bin1, Nup160, Bcas3, Nfkb1, Ephb6, Erh,
Pkmyt1, Trerf1, Ubr4, Chd5, Mocs2, Park7, Ran, Ube2v1, Usp14, Arl6ip1, Set, Stk32c, Tceal6, Arf5, Nectin2, Cit, Pja1, Stard4, Tor1aip2, Fsd1, L1cam, Dpysl2, Cdk9, Gtpbp4, Srp14,
Ddhd1, Ppp2r5d, Secisbp2l, Hsph1, Ap1s1, Slc7a4, Dbnl, Trnt1, Nfrkb, Stk38, Golgb1, Ids, Tubb2a, Bpgm, Rtl1, Plekha7, Sntg1, Hao2, Rpl7a, Spock3, Nrsn1, Dynll1, Oscp1, Chrm3, Stx7,
Nicn1, Nipa1, Cer1, Hdgfl3, Mrps7, Keap1, Eml2, Camkk1, Zwint, Bcl2, Fdps, Pam, Aff3, Actr3, Prkar1b, Tsn, Phlpp2, Elp3, Creg2, Matk, Cox19, Rgs17, Cspg5, Rpl21, Tyr,
Psmg1, Praf2, Ankrd11, Bmpr2, Brd1, Nova1, Map6d1, Clta, Enah, Dusp7, Aff4, Psma6, Dpysl5, Taf15, Cpne6, P4htm, Nipal3, Vstm2b, Akap11, Hspbp1, Cops8, Bsg, Unc13a, Zfp523, Agl,
Fam171b, Sh3glb2, Apc, Rack1, Rpgr, C19ORF66, Rpl27a, Prpf18, RPS4Y1, Wrnip1, Smarca1, Cd1d1, Atg5, Mdm4, Ralyl, Tbc1d9b, Mllt11, Bicd2, Prokr2, Rpl8, Grin3a, Srsf1, Csmd3, Sf3b1, Svop,
Pdp1, Spen, Lrrc4b, Cacna2d1, Psme3, Rps18, Gabarap, Ipo4, Atp13a2, Nme1, Tppp, Hsp90aa1, Rps6, Sdf4, Pym1, Arvcf, Trp53bp1, Dbn1, Fscn1, Rpl10, Morf4l1, Shc3, Ube3a, Apc2, Zdhhc22
